Organism: Caenorhabditis elegans
Source: ChIP-Atlas target genes
Method: ChIP-seq peaks within 1 kb of the transcription start site, averaged over public experiments; at most 1,000 genes are listed

Genes ranked by mean peak score (105):
C26H9A.3, K08D8.6, K08D8.1, trf-2, Y62E10A.3, Y57G11C.8, Y80D4G.2, Y8A9A.2, clec-9, Y23H5B.3, sre-47, Y1A5A.1, C36E8.6, asp-19, Y51B9A.5, fbxa-75, clc-23, Y47H10A.4, clec-223, elk-2, rgs-8.2, ZK1053.2, C55C3.8, age-1, aex-5,
nhr-141, Y41E3.13, fbxa-221, srh-246, Y106G6E.8, C53C11.4, Y53F4B.26, irld-1, C17H11.4, cpt-3, zig-9, str-52, srbc-20, Y73F4A.1, Y43F4A.4, pck-2, rps-27, picd-1, pot-3, oac-12, myo-3, Y62H9A.7, ceh-84, rec-8, mex-5,
gtf-2H1, T13G4.4, W07G1.1, Y71A12B.12, mvk-1, nhr-225, D1044.7, tyr-5, kin-4, F39E9.14, his-9, his-26, his-25, his-14, his-13, his-10, srh-179, nsph-3.1, spat-3, rgs-8.1, unc-43, clec-122, srx-125, algn-7, Y53F4B.7,
sto-4, Y105C5A.10, ZC262.5, R12A1.3, nssp-50, srz-32, pph-5, arrd-24, clec-12, Y18D10A.4, srh-171, F52G2.3, frm-5.2, rol-1, C03H12.1, cec-1, fmo-2, Y43C5B.2, vang-1, sws-1, mrps-35, mtm-3, mig-38, F40F11.3, F29G9.1,
oac-4, fbxa-192, T26C11.2, F46H5.2, Y38E10A.8

Factor: hcp-3 (Histone H3-like centromeric protein hcp-3)
